Relations of Homo sapiens CAMK1D in curated interaction databases, through Pathway Commons

CAMK1D interacts with AMY1A (IntAct/BioGRID) [PMID 26186194, 28514442]; AMY1B (IntAct/BioGRID) [PMID 26186194, 28514442]; AMY1C (IntAct/BioGRID) [PMID 26186194, 28514442]; APP (BioGRID) [PMID 21832049]; ASAH1 (IntAct/BioGRID) [PMID 21988832]; BAG3 (BioGRID) [PMID 23824909]; BNIP3L (IntAct/BioGRID) [PMID 21988832]; CALM1 (IntAct/BioGRID) [PMID 28514442, 33961781]; CALM2 (IntAct/BioGRID) [PMID 28514442, 33961781]; CALM3 (IntAct/BioGRID) [PMID 28514442, 33961781]; CALML3 (BioGRID) [PMID 33961781]; CAMK1 (IntAct/BioGRID) [PMID 26186194, 28514442, 32707033, 33961781]; CAMK1G (IntAct/BioGRID) [PMID 26186194, 28514442, 33961781]; CAMKK1 (HPRD) [PMID 12935886]; CDC25A (IntAct/BioGRID) [PMID 21988832]; CDH1 (BioGRID) [PMID 25468996]; CFAP418 (IntAct) [PMID 36233334]; CFTR (IntAct) [PMID 35156780]; CKS2 (IntAct/BioGRID) [PMID 26186194, 28514442, 33961781]; CST1 (IntAct/BioGRID) [PMID 28514442]; CST4 (BioGRID) [PMID 26186194]; CUL3 (IntAct/BioGRID) [PMID 21988832]; DCPS (BioGRID) [PMID 22863883]; EEF1AKMT3 (BioGRID) [PMID 33961781]; GMFG (IntAct/BioGRID) [PMID 21988832].
CAMK1D interacts with GNRHR (IntAct/BioGRID) [PMID 28514442, 33961781]; HMGCS1 (BioGRID) [PMID 19953087]; HNRNPH1 (BioGRID) [PMID 26760575]; HSPA1L (BioGRID) [PMID 22863883]; LAMP3 (IntAct/BioGRID) [PMID 28514442, 33961781]; LRRK2 (IntAct/BioGRID) [PMID 24510904]; MUC7 (IntAct/BioGRID) [PMID 26186194, 28514442, 33961781]; NAE1 (BioGRID) [PMID 22863883]; NEDD4 (BioGRID) [PMID 19953087]; NEDD4L (BioGRID) [PMID 19953087]; NUCB2 (BioGRID) [PMID 22863883]; PCYT2 (BioGRID) [PMID 22863883]; POT1 (IntAct/BioGRID) [PMID 21044950]; QPCTL (IntAct/BioGRID) [PMID 26186194, 28514442, 33961781]; RMDN3 (BioGRID) [PMID 33961781]; SLC27A2 (BioGRID) [PMID 33961781]; STK17B (IntAct/BioGRID) [PMID 32707033]; STPG3 (IntAct/BioGRID) [PMID 28514442, 33961781]; TNFSF13 (IntAct/BioGRID) [PMID 21988832]; TREML2 (BioGRID) [PMID 33961781]; TRIB3 (IntAct/BioGRID) [PMID 32707033]; TUBB6 (BioGRID) [PMID 22863883]; TUFM (BioGRID) [PMID 22863883]; UBA3 (BioGRID) [PMID 22863883]; UBR3 (BioGRID) [PMID 33961781].
CAMK1D interacts with VIRMA (BioGRID) [PMID 29507755]; XPO1 (BioGRID) [PMID 22863883]; XYLT2 (IntAct/BioGRID) [PMID 26186194, 28514442]; ZG16B (IntAct/BioGRID) [PMID 26186194, 28514442, 33961781].